Factor: DICER1 (dicer 1, ribonuclease III)
Species: Homo sapiens
Database: GTRD 20.06
Method: at least one ChIP-seq meta-cluster of the factor in the promoter, -1000 to +100 bp from the transcription start site

Bound genes (100):
AC007881.3 AL356488.2 ANG BCAR3 C2orf42 C9orf72 CCDC107 CCDC43 COQ6 DUSP19 EIF3B EMP1 ENSG00000223012 ENSG00000224157 ENSG00000230658 ENSG00000231188 ENSG00000233396 ENSG00000258325 ENSG00000263934 ENSG00000264920 ENSG00000274259 ENSG00000279602 ENSG00000279879 FCHSD2 FRG1HP
GADD45A H4C2 H4C5 HBB HNRNPH3 HSPA6 ILF2 ITFG2 ITFG2-AS1 KIAA1671 KLHL32 KLHL7 KNL1 LOC124904154 LOC124904613 LRP6 MED15 MED16 MGA MT-ATP6 MT-ATP8 MT-ND2 MT-ND6 MT-RNR1 MT-TE
MT-TF MT-TI MT-TK MT-TM MT-TP MT-TS1 MT-TT MTCO3P12 MTF2 MYO18B NAA25 NAGK NBPF1 NCOA7 NDUFB9 NDUFS7 NOP2 PAMR1 PFKM PLCH1 POLDIP3 POLG POLG-DT RNASE4 RNF216P1
RNU12 RNU2-2 RNU4-2 RNU5B-1 RNU5E-1 RNVU1-6 RPL24 RPL5 SCARNA2 SCD SNORD118 SNX16 SP2 STRAP TATDN1 TFIP11 TFIP11-DT TIA1 TMEM259 TMEM39A WDR74 YARS2 Y_RNA Z93241.1 ZBTB9
